Disease: Bardet-Biedl syndrome 6
Species: Homo sapiens
Database: Rat Genome Database disease ontology annotations
Description: A Bardet-Biedl syndrome that has material basis in homozygous or compound heterozygous mutation in the MKKS gene on chromosome 20p12.
Identifier: DOID:0110128
Synonyms: BBS6
Parent terms: is a Bardet-Biedl syndrome
Child terms with annotated genes: Bardet-Biedl Syndrome 2/6, Digenic (2)
Evidence codes: EXP inferred from experiment; IAGP association of genotype and phenotype; ISS sequence or structural similarity

Genes annotated directly (1):
- MKKS (MKKS centrosomal shuttling protein): EXP from CTD; IAGP from ClinVar; IAGP from OMIM; 9 more

Further genes annotated to more specific terms (1):
- BBS2 (Bardet-Biedl syndrome 2)
